# hereditary breast ovarian cancer syndrome

Organism: Rattus norvegicus
Source: Alliance of Genome Resources disease annotations
Evidence codes: IEA electronic annotation

A syndrome characterized by the higher than normal tendency associated with BRCA1 and BRCA2 to develop breast and ovarian cancers in genetically related families.

Associated genes (5):
- Brca1 (BRCA1, DNA repair associated): implicated via orthology, IEA based on BRCA1 (Hsa)
- Brca2 (BRCA2, DNA repair associated): implicated via orthology, IEA based on BRCA2 (Hsa)
- Palb2 (partner and localizer of BRCA2): implicated via orthology, IEA based on PALB2 (Hsa)
- Rad51c (RAD51 paralog C): implicated via orthology, IEA based on RAD51C (Hsa)
- Rad51d (RAD51 paralog D): implicated via orthology, IEA based on RAD51D (Hsa)

Identifier: DOID:5683
Synonyms: BRCA1- and BRCA2-associated hereditary breast and ovarian cancer; breast and/or ovarian cancer; breast and ovarian cancer syndrome; BROVCA1; BROVCA2; BROVCA3
Parent terms: is a autosomal dominant disease; is a breast cancer; is a ovarian cancer; is a Hereditary Neoplastic Syndromes
